Organism: Mus musculus
Source: CellMarker 2.0
Tissue: Epithelium
Condition: normal

Marker genes (5):
- Krt14 (keratin 14): reported as K14; experiment (PMID 32023462)
- Tcp1 (t-complex protein 1): reported as Tp63; experiment (PMID 32023462)
- Cytokeratin 5: experiment (PMID 26179322)
- Krt17 (keratin 17): reported as K17; experiment (PMID 32023462)
- Krt5 (keratin 5): reported as K5; experiment (PMID 32023462)

Cell type: Basal cell, Epithelium
Cell Ontology: CL:0000646
Papers: Changes in the Submandibular Salivary Gland Epithelial Cell Subpopulations During Progression of Sjogren's Syndrome-Like Disease in the NOD/ShiLtJ Mouse Model. Anatomical record (Hoboken, N.J. : 2007) 2015 (PMID 26179322) | Cell Lineage Tracing Identifies Hormone-Regulated and Wnt-Responsive Vaginal Epithelial Stem cell. Cell reports 2020 (PMID 32023462)
